GO term: cell outer membrane
Species: Candidozyma auris
Database: Gene Ontology annotations
Description: A lipid bilayer that forms the outermost membrane of the cell envelope; enriched in polysaccharide and protein; the outer leaflet of the membrane contains specific lipopolysaccharide structures.
Identifier: GO:0009279
Synonyms: outer membrane of cell
Parent terms: is a outer membrane; is a external encapsulating structure; part of cell envelope
Aspect: cellular component
Evidence codes: IEA electronic annotation

Genes annotated directly (1):
- CJI97_003743: located in, IEA
